Organism: Homo sapiens
Source: Harmonizome dataset Reactome Pathways 2014
Set type: pathway

Genes (7):
NECTIN3, PVR, CADM1, NECTIN4, NECTIN2, CADM3, NECTIN1

Gene set: Nectin/Necl trans heterodimerization
Link: http://www.reactome.org/PathwayBrowser/#/R-HSA-420597
